RNA decapping
Arabidopsis thaliana, Gene Ontology annotations

Cleavage of the 5'-cap of an RNA.

Identifier: GO:0110154
Parent terms: is a RNA metabolic process
Child terms with annotated genes: NAD-cap decapping (1); mRNA methylguanosine-cap decapping (24)
Aspect: biological process
Evidence codes: IDA direct assay

Genes annotated directly (1):
- AT4G17620 (glycine-rich protein): acts upstream of or within, IDA PMID:31449356

Further genes annotated to more specific terms (24):
- AT1G74870 (RING/U-box superfamily protein)
- AT1G79090 (topoisomerase II-associated protein)
- AT3G22270 (Topoisomerase II-associated protein PAT1)
- AT3G45630 (RNA binding (RRM/RBD/RNP motifs) family protein)
- AT4G14990 (Topoisomerase II-associated protein PAT1)
- AT5G60170 (RNA binding (RRM/RBD/RNP motifs) family protein)
- AT5G62910 (RING/U-box superfamily protein)
- DCP1 (decapping 1)
- DCP2 (decapping 2)
- DCP5 (decapping 5)
- DCP5-L (decapping 5-like protein)
- emb1644 (Small nuclear ribonucleoprotein family protein)
- EMB2816 (Small nuclear ribonucleoprotein family protein)
- LSM1A (Small nuclear ribonucleoprotein family protein)
- LSM1B (Small nuclear ribonucleoprotein family protein)
- LSM2 (Small nuclear ribonucleoprotein family protein)
- LSM3A (Small nuclear ribonucleoprotein family protein)
- LSM3B (Small nuclear ribonucleoprotein family protein)
- LSM6A (Small nuclear ribonucleoprotein family protein)
- LSM6B (Small nuclear ribonucleoprotein family protein)
- SAD1 (Small nuclear ribonucleoprotein family protein)
- VCR (varicose-like protein)
- VCS (Transducin/WD40 repeat-like superfamily protein)
- XRN4 (exoribonuclease 4)
